Organism: Mus musculus
Source: Enrichr library MGI Mammalian Phenotype 2017
Set type: genes associated with a phenotype

Genes (191):
Tradd, Cfd, Bcl10, Marco, Slfn2, Fas, Tnfsf12, Capg, Adamts13, Rel, Usp18, Tnfrsf1a, Rag2, Pdlim2, Vwf, Cxcl15, Rorc, Pik3cg, Ifne, Fgg, Ccr2, Serpine1, Pglyrp1, Irak4, Fos,
Nos2, C3, Gpc3, Pik3r1, Cerk, Cxcr2, Cfb, Stat1, Ikzf1, Ca2, HLA-DMA, Tnfrsf1b, Mmp3, Mmp10, Il17b, Mst1r, Jdp2, Tlr5, Relb, Rac2, Fpr1, Rhbdf2, Trpm2, Naip1, Rasa4,
Il6, Cebpe, Cdh1, Csf3, Tcra, Bcl6, Cr2, Hnrnpd, Kif1c, Itgb2, HLA-E, Stat4, Itgam, Ltb, Jchain, Fasl, Fcna, Selp, St6gal1, Nr1h3, Trpv3, Sftpa1, Umod, Il1r1, Smpd1,
Plac8, Pml, Grn, Gpr15, Gsta4, Cux1, Cd40, Pon2, Slc29a3, Irgm1, E2f4, Il1b, Prkce, Tpsab1, Spib, Asgr1, Sh3bp2, Ly96, Tirap, Cav1, Ccr5, Trpv2, Cd1d1, HLA-G, Il27ra,
G6pc3, Hc, Aicda, Csf2, Ifngr1, Spns2, Dusp1, Pla2g7, Il18, Tlr1, Jam3, Hsf1, Cd5l, Clec4d, Il17re, Oca2, Spp1, Camp, Ash1l, Cd36, Cybb, Igh-8, Kmt2e, Mmp8, Mapkapk2,
Plaur, Lta, Il12b, Irf4, Cd47, Siglec1, Tnf, Lcn2, Clic4, Adcyap1r1, Spta1, Itgax, Ank1, Muc5b, Cftr, Lyst, Tlr4, Sele, Cyba, Bcl3, Myd88, Lbp, Stk38, Map2k3, Jak3,
Ticam1, Dapp1, Fes, Il10, Chrna3, Padi4, Nos3, Olfm4, Ifng, C5ar1, Scd1, Cby1, Mir155, Lrig1, Cd274, Adh5, Raph1, Atf2, SERPINB1, Ubd, Rif1, Asgr2, Ptx3, Lcp1, Slc11a1,
Ifngr2, Nfkb1, Lgals3, Tlr2, Setdb2, Nr1h2, Hrh1, Bpifa1, C1qa, Slpi, Il23a, Cebpb, Ahr, Clec12a, Atg16l1, Ncf4

Gene list: MP:0002412 increased susceptibility to bacterial infection
